regulation of astrocyte differentiation (GO:0048710)
Homo sapiens, miEAA, GO Annotations indirect mature

microRNAs (74):
hsa-let-7a-5p, hsa-let-7b-5p, hsa-let-7c-5p, hsa-let-7d-5p, hsa-let-7e-5p, hsa-let-7f-5p, hsa-let-7g-5p, hsa-let-7i-5p, hsa-miR-106a-5p, hsa-miR-106b-5p, hsa-miR-10a-5p, hsa-miR-10b-5p, hsa-miR-1255a, hsa-miR-1255b-5p, hsa-miR-130b-3p, hsa-miR-132-3p, hsa-miR-143-5p, hsa-miR-17-5p, hsa-miR-1911-3p, hsa-miR-202-3p, hsa-miR-204-5p, hsa-miR-20a-5p, hsa-miR-20b-5p, hsa-miR-21-5p, hsa-miR-211-5p,
hsa-miR-22-5p, hsa-miR-3124-3p, hsa-miR-3129-3p, hsa-miR-3180-5p, hsa-miR-320a-3p, hsa-miR-335-5p, hsa-miR-3609, hsa-miR-361-5p, hsa-miR-3937, hsa-miR-4275, hsa-miR-4277, hsa-miR-4436b-5p, hsa-miR-4446-5p, hsa-miR-4458, hsa-miR-4500, hsa-miR-4645-5p, hsa-miR-4673, hsa-miR-4733-3p, hsa-miR-4735-5p, hsa-miR-4755-5p, hsa-miR-4796-3p, hsa-miR-490-5p, hsa-miR-498-5p, hsa-miR-5006-3p, hsa-miR-5011-3p,
hsa-miR-505-3p, hsa-miR-519a-3p, hsa-miR-519b-3p, hsa-miR-519c-3p, hsa-miR-519d-3p, hsa-miR-526b-3p, hsa-miR-548ah-5p, hsa-miR-548ao-5p, hsa-miR-548ax, hsa-miR-548az-5p, hsa-miR-548t-5p, hsa-miR-5583-5p, hsa-miR-5584-3p, hsa-miR-592, hsa-miR-597-5p, hsa-miR-605-5p, hsa-miR-623, hsa-miR-6744-5p, hsa-miR-676-5p, hsa-miR-6832-3p, hsa-miR-7844-5p, hsa-miR-92a-3p, hsa-miR-93-5p, hsa-miR-98-5p
